Set: 1,3-beta-glucanosyltransferase activity (GO:0042124)
Species: Saccharomyces cerevisiae
Database: YeastEnrichr library GO Molecular Function 2018
Set type: genes annotated to a Gene Ontology molecular function

Genes (9):
- GAS3 (putative 1,3-beta-glucanosyltransferase)
- GAS5 (1,3-beta-glucanosyltransferase)
- GAS2 (1,3-beta-glucanosyltransferase)
- BGL2 (glucan 1,3-beta-glucosidase)
- GAS4 (1,3-beta-glucanosyltransferase)
- GAS1 (1,3-beta-glucanosyltransferase GAS1)
- SCW10 (putative family 17 glucosidase)
- SCW4 (putative family 17 glucosidase)
- SCW11 (putative glucan endo-1,3-beta-D-glucosidase)
